Organism: Xenopus laevis
Source: Alliance of Genome Resources disease annotations
Evidence codes: IEA electronic annotation

Associated genes (2):
- pten.S (phosphatase and tensin homolog S homeolog): implicated via orthology, IEA based on PTEN (Hsa) | marker via orthology, IEA based on PTEN (Hsa)
- pten.L (phosphatase and tensin homolog L homeolog): marker via orthology, IEA based on PTEN (Hsa) | implicated via orthology, IEA based on PTEN (Hsa)

Disease: Cowden syndrome 1
A Cowden syndrome that is characterized by macrocephaly, multiple noncancerous tumors and hamartomas, and dark freckles on the penis, and has material basis in heterozygous germline mutation in the PTEN gene on chromosome 10q23.
Identifier: DOID:0050657
Synonyms: BZS; CS; CWS1; macrocephaly, multiple lipomas and hemangiomata; macrocephaly, pseudopapilledema and multiple hemangiomas; macrocephaly, pseudopapilledema, and multiple hemangiomata
Parent terms: is a autosomal dominant disease; is a hemangioma; is a Cowden syndrome; is a Multiple Primary Neoplasms; is a Macrocephaly; is a Hereditary Neoplastic Syndromes
